cyclin-dependent protein serine/threonine kinase activity
Bos taurus, Gene Ontology annotations

Cyclin-dependent catalysis of the reactions: ATP + protein serine = ADP + protein serine phosphate, and ATP + protein threonine = ADP + protein threonine phosphate.

Identifier: GO:0004693
Synonyms: CDK activity; CDK, catalytic subunit activity; cyclin-dependent protein kinase, intrinsic catalyst activity
Parent terms: is a protein serine/threonine kinase activity; is a cyclin-dependent protein kinase activity
Aspect: molecular function
Evidence codes: IBA biological aspect of ancestor; IEA electronic annotation; ISS sequence or structural similarity

Genes annotated directly (3):
- CDK1 (cyclin dependent kinase 1): enables, IEA; ISS; IBA
- CDK2 (cyclin dependent kinase 2): enables, IEA; ISS; IBA
- CDK5 (cyclin dependent kinase 5): enables, ISS; IBA

Genes annotated directly: enables, IEA; IBA (8):
- CDK6 (cyclin dependent kinase 6)
- CDK8 (cyclin dependent kinase 8)
- CDK9 (cyclin dependent kinase 9)
- G3MX00
- CDK19 (cyclin dependent kinase 19)
- CDK17 (cyclin dependent kinase 17)
- CDK4 (cyclin dependent kinase 4)
- CDK15 (cyclin dependent kinase 15)

Genes annotated directly: enables, IEA (19):
- A0ABI0P3N8
- CCND3 (cyclin D3)
- CDK10 (cyclin dependent kinase 10)
- CDK11 (cyclin dependent kinase 11)
- CDK12 (cyclin dependent kinase 12)
- CDK13 (cyclin dependent kinase 13)
- CDK14 (cyclin dependent kinase 14)
- CDK16 (cyclin dependent kinase 16)
- CDK18 (cyclin dependent kinase 18)
- CDK20 (cyclin dependent kinase 20)
- CDK3 (cyclin dependent kinase 3)
- CDK7 (cyclin dependent kinase 7)
- CDKL1 (cyclin dependent kinase like 1)
- CDKL2 (cyclin dependent kinase like 2)
- CDKL3 (cyclin dependent kinase like 3)
- CDKL4 (cyclin dependent kinase like 4)
- CDKL5 (cyclin dependent kinase like 5)
- MOK (MOK protein kinase)
- VRK3 (VRK serine/threonine kinase 3)
